Organism: Sus scrofa
Source: Gene Ontology annotations
Aspect: molecular function
Evidence codes: IEA electronic annotation; ISS sequence or structural similarity

Genes annotated directly (1):
- CHI3L1 (chitinase 3 like 1): enables, IEA; ISS

Genes annotated directly: enables, IEA (7):
- CHI3L2 (chitinase 3 like 2)
- CHIA (chitinase acidic)
- CHID1 (chitinase domain containing 1)
- CHIT1 (chitinase 1)
- CTBS (chitobiase)
- FIBCD1 (fibrinogen C domain containing 1)
- OVGP1 (oviductal glycoprotein 1)

GO term: chitin binding
Binding to chitin, a linear polysaccharide consisting of beta-(1->4)-linked N-acetyl-D-glucosamine residues.
Identifier: GO:0008061
Parent terms: is a carbohydrate derivative binding
